# organelle fission (GO:0048285)

Organism: Caenorhabditis elegans
Source: WormEnrichr library GO Biological Process AutoRIF Predicted zscore
Set type: genes predicted for the term from their co-expression with genes already linked to it

Genes (200):
acl-11, algn-8, algn-9, arc-1, arrd-19, arx-1, baz-2, C09G9.1, C14C11.7, C25G4.3, C26B2.7, C27B7.2, C29E4.11, C33A11.2, C34C12.8, C47B2.2, calm-1, cap-1, ccz-1, cdc-42, ced-10, cit-1.1, coa-3, coa-4, coa-7,
cogc-3, coq-2, cox-11, cox-15, cox-18, cps-6, cri-3, daf-1, daf-4, dis-3, dmd-9, dnj-9, dph-2, dph-7, dpy-19, dsh-1, ehs-1, eipr-1, emb-30, emg-1, eral-1, F10E7.6, F19C6.2, F30F8.9, F32B5.7,
F32D8.4, F33G12.6, F38B7.3, F45F2.9, F45G2.9, F47D12.9, F52B11.2, F52C12.2, F53F4.16, F58B3.6, fask-1, fbxa-64, folt-1, frh-1, gpcp-1, grk-1, H43I07.1, haf-1, hbs-1, hmgr-1, idi-1, ipla-6, K10C3.5, klc-2, lars-2,
lbp-4, let-60, lpl-1, lst-6, ltah-1.1, M02E1.1, madf-2, mcat-1, mdt-10, mdt-28, mek-2, mel-46, miz-1, mmcm-1, mrpl-10, mrpl-13, mrpl-17, mrpl-22, mrpl-24, mrpl-34, mrpl-37, mrps-10, mrps-14, mrps-16, mrps-18.C,
mrps-18A, mrps-26, mrps-34, mrps-5, mrps-7, mrps-9, mspn-1, mtm-1, mtm-6, mvb-12, mvk-1, natb-1, nca-2, ncl-1, ndx-7, nex-4, nfs-1, nfyb-1, nhr-138, nhr-20, nhr-243, nhr-274, nhr-4, nmt-1, noa-1,
nprl-3, nsun-5, nuaf-5, osm-3, oxa-1, oxy-4, pac-1, pals-22, pcs-1, pdcd-2, pde-3, phb-2, pho-5, pkc-1, plp-1, pro-1, qui-1, R02F2.7, R144.12, R166.3, rab-35, rft-2, rgs-6, ric-7, rnf-121,
rnf-5, scpl-4, seld-1, set-14, sgt-1, slc-25A10, slc-25A26, soem-1, sqv-3, srfb-1, T02E1.2, T10B11.6, T10D4.6, T14B4.1, T28B11.1, tbc-8, tex-2, tomm-40, trp-2, trpp-1, ulp-4, unc-103, unc-108, unc-94, vps-29,
W09C3.4, W09G3.8, wdr-20, Y106G6H.8, Y119C1B.10, Y22D7AL.10, Y32H12A.7, Y37H9A.1, Y39B6A.34, Y47G6A.9, Y48E1C.4, Y50D4C.6, Y50D7A.10, Y52B11A.4, Y53G8AR.8, Y54E10BL.3, Y54G11A.9, Y57G11C.33, Y6B3B.9, Y82E9BR.14, ymel-1, ZK1236.1, ZK795.3, ztf-17, ztf-27
